Organism: Danio rerio
Source: Gene Ontology annotations
Aspect: biological process
Evidence codes: IEA electronic annotation; ISS sequence or structural similarity

Genes annotated directly (2):
- cptp (ceramide-1-phosphate transfer protein): involved in, ISS; IEA
- gltpd2a (glycolipid transfer protein domain containing 2a): involved in, IEA

GO term: negative regulation of interleukin-1 beta production
Any process that stops, prevents, or reduces the frequency, rate, or extent of interleukin-1 beta production.
Identifier: GO:0032691
Synonyms: down regulation of interleukin-1 beta production; down-regulation of interleukin-1 beta production; downregulation of interleukin-1 beta production; negative regulation of IL-1 beta production
Parent terms: is a regulation of interleukin-1 beta production; is a negative regulation of interleukin-1 production
Regulates: negatively regulates interleukin-1 beta production
